Relations of Homo sapiens LYL1 in MSigDB transcription factor motif sets, through Pathway Commons

LYL1 has its expression controlled by E2F1; ELF2; ELK1; ETS1; ETS2; GATA1; GATA3; GATA6; GTF2A1; GTF2A2; LMO2; MAZ; MYOD1; SP1; SPI1; TCF3; ZEB1.